# filopodium assembly

Organism: Xenopus laevis
Source: Gene Ontology annotations
Aspect: biological process
Evidence codes: ISS sequence or structural similarity

The assembly of a filopodium, a thin, stiff protrusion extended by the leading edge of a motile cell such as a crawling fibroblast or amoeba, or an axonal growth cone.

Genes annotated directly (1):
- spef1.S (sperm flagellar 1 S homeolog): acts upstream of or within, ISS

Identifier: GO:0046847
Parent terms: is a plasma membrane bounded cell projection assembly
